MAPK10 (Homo sapiens): relations recorded in curated interaction databases

MAPK10 interacts with APP (BioGRID) [PMID 21832049]; ARRB1 (IntAct/BioGRID) [PMID 11356842, 19782076, 19879840]; ARRB2 (IntAct/BioGRID/HPRD) [PMID 11090355, 11356842, 19782076]; ATF2 (BioGRID) [PMID 8654373, 11865055]; BCL2L11 (HPRD) [PMID 12818176]; CCT2 (IntAct/BioGRID) [PMID 26186194, 28514442]; CCT6B (IntAct/BioGRID) [PMID 26186194, 28514442, 33961781]; CCT7 (BioGRID) [PMID 26186194]; CDK5 (HPRD) [PMID 11823425]; CDKN1B (BioGRID) [PMID 12963725]; CDKN2A (BIND/BioGRID) [PMID 16007099]; CDKN2C (BioGRID) [PMID 16007099]; CEP290 (IntAct/BioGRID) [PMID 20936779]; CREBBP (IntAct/BioGRID) [PMID 20936779]; CTBP2 (BioGRID) [PMID 30585266]; DDI1 (IntAct/BioGRID) [PMID 28514442, 33961781]; DDX5 (BioGRID) [PMID 23602568]; DUSP1 (BioGRID) [PMID 11359773]; DUSP10 (BioGRID/HPRD) [PMID 11359773]; DUSP16 (BioGRID/HPRD) [PMID 11359773]; DUSP9 (BioGRID) [PMID 9596579]; ELK1 (BioGRID) [PMID 8654373]; EZR (IntAct/BioGRID) [PMID 23602568, 32707033]; FBXO7 (BioGRID) [PMID 27503909]; GCH1 (BioGRID) [PMID 19294699].
MAPK10 interacts with GTF3C1 (IntAct/BioGRID/HPRD) [PMID 16169070]; HAX1 (IntAct/BioGRID) [PMID 21988832, 23602568]; HDAC1 (BioGRID) [PMID 16611996]; HDAC9 (BioGRID) [PMID 16611996]; HNRNPK (HPRD) [PMID 11259409]; HRAS (BioGRID) [PMID 30655611]; IMPDH2 (IntAct/BioGRID) [PMID 23602568]; JUN (BIND/IntAct/DIP/BioGRID/HPRD) [PMID 1922387, 8654373, 9596579, 10101227, 12167088, 16007099 and 4 more]; JUND (IntAct/DIP) [PMID 22327296]; KIF26A (IntAct/BioGRID) [PMID 20936779]; KIF5A (BioGRID) [PMID 19525941]; LDHA (IntAct/BioGRID) [PMID 25416956, 31515488, 32296183]; MAP2K4 (BioGRID/HPRD) [PMID 10715136, 11090355, 12788955, 15299005]; MAPK8IP2 (BioGRID) [PMID 10756100]; MAPK8IP3 (BioGRID/HPRD) [PMID 10523642, 10629060, 12189133]; MAPK9 (IntAct/BioGRID) [PMID 23602568]; MAPKBP1 (HPRD) [PMID 10471813]; MAPT (BioGRID) [PMID 15228592]; MCL1 (BioGRID) [PMID 17670986]; MSN (IntAct/BioGRID) [PMID 23602568, 32707033]; MTHFD1L (IntAct/BioGRID) [PMID 32707033]; PKMYT1 (BioGRID) [PMID 19204086]; PLIN2 (IntAct/BioGRID) [PMID 18230642, 18624398]; RDX (IntAct/BioGRID) [PMID 23602568]; RELA (IntAct/BioGRID) [PMID 21988832].
MAPK10 interacts with SH3BP5 (BIND/BioGRID/HPRD) [PMID 12167088]; STMN2 (HPRD) [PMID 11718727]; TNIP1 (BioGRID) [PMID 21988832]; TP53 (BioGRID/HPRD) [PMID 9393873]; UBE3A (IntAct/BioGRID) [PMID 21653829]; UNC119 (IntAct/BioGRID/HPRD) [PMID 16169070]; WDR62 (IntAct/BioGRID) [PMID 23602568, 32707033]; ZW10 (IntAct/BioGRID) [PMID 32707033].
MAPK10 is in a complex with ARRB2 (CORUM) [PMID 11090355]; MAP2K4 (CORUM) [PMID 11090355].